Compounds and their targets, Probes & Drugs
Organism: Homo sapiens

PD243713: AURKA (biochemical pActivity 5.13)
PD243521: AURKA (biochemical pActivity 5.14)
PD243751: AURKA (biochemical pActivity 5.24)
PD134286: AURKA (biochemical pActivity 5.24); NEK2 (cellular pActivity 8.52)
PD218897: AURKA (biochemical pActivity 5.25)
PD168872: AURKA (biochemical pActivity 5.25); MAPKAPK2 (biochemical pActivity 5.03); FGFR4 (covalent; biochemical pActivity 8.72; cellular pActivity 8.7)
PD218915: AURKA (biochemical pActivity 5.32)
PD083732: AURKA (biochemical pActivity 5.5); AURKB (biochemical pActivity 7.23)
PD005021: AURKA (biochemical pActivity 5.54)
PD218704: AURKA (biochemical pActivity 5.56)
PD218745: AURKA (biochemical pActivity 5.58)
PD085121: AURKA (biochemical pActivity 5.61); AURKB (biochemical pActivity 7.66)
PD233573: AURKA (biochemical pActivity 5.63)
PD218824: AURKA (biochemical pActivity 5.68)
PD083595: AURKA (biochemical pActivity 5.68); KDR (biochemical pActivity 5.92); TTK (biochemical pActivity 7.92)
MKK7-COV-2: AURKA (biochemical pActivity 5.78); MAP2K7 (biochemical pActivity 8.22)
PD083857: AURKA (biochemical pActivity 5.79); AURKB (biochemical pActivity 7.55)
PD218705: AURKA (biochemical pActivity 5.88)
PD241587: AURKA (biochemical pActivity 5.96)
PD081091: AURKA (biochemical pActivity 6.01); AURKB (biochemical pActivity 8.7)
PD218895: AURKA (biochemical pActivity 6.08)
PD084479: AURKA (biochemical pActivity 6.11); AURKB (biochemical pActivity 7.62)
PD084022: AURKA (biochemical pActivity 6.12); TTK (biochemical pActivity 7.48); PLK1 (biochemical pActivity 5.78)
PD081599: AURKA (biochemical pActivity 6.16); AURKB (biochemical pActivity 9.0)
PD080917: AURKA (biochemical pActivity 6.22); JAK2 (biochemical pActivity 6.34); RPS6KA2 (biochemical pActivity 8.4; cellular pActivity 6.1)
PD081921: AURKA (biochemical pActivity 6.23); AURKB (biochemical pActivity 8.4)
PD085370: AURKA (biochemical pActivity 6.29); AURKB (biochemical pActivity 8.44)
PD083155: AURKA (biochemical pActivity 6.35); AURKB (biochemical pActivity 8.7; cellular pActivity 6.17)
PD227395: AURKA (biochemical pActivity 6.38)
PD084101: AURKA (biochemical pActivity 6.42); AURKB (biochemical pActivity 9.0)
PD081761: AURKA (biochemical pActivity 6.61); AURKB (biochemical pActivity 7.52)
PD084339: AURKA (biochemical pActivity 6.64); AURKB (biochemical pActivity 8.1)
PD084412: AURKA (biochemical pActivity 6.66); AURKB (biochemical pActivity 8.7; cellular pActivity 6.54)
PD084020: AURKA (biochemical pActivity 6.71); AURKB (biochemical pActivity 8.3)
PD080957: AURKA (biochemical pActivity 6.72); AURKB (biochemical pActivity 9.0; cellular pActivity 6.57)
PD083194: AURKA (biochemical pActivity 6.88); AURKB (biochemical pActivity 8.05)
PD084797: AURKA (biochemical pActivity 6.89); AURKB (biochemical pActivity 8.52)
PD083917: AURKA (biochemical pActivity 6.9); AURKB (biochemical pActivity 6.6); PDPK1 (biochemical pActivity 9.1; cellular pActivity 7.88)
PD082530: AURKA (biochemical pActivity 7.0); MAPK1 (biochemical pActivity 8.4)
PD084643: AURKA (biochemical pActivity 7.03); AURKB (biochemical pActivity 9.0)
